Transcription factor: ZKSCAN4 (zinc finger with KRAB and SCAN domains 4)
Species: Homo sapiens
Database: ChEA3 tissue library, brain
Content: genes co-expressed with the factor in samples of this tissue

Co-expressed genes (300):
CRIPTOP4, OFD1P2Y, IL5, RP11-368P15.2, MTND5P33, MTND6P33, RP11-265D19.7, ACTR3P2, RP11-368M16.10, AC092170.1, OR51J1, AL022344.2, GOLGA6L11P, DUX4L45, AC008268.2, COX5BP8, TSPY14P, RP11-157F24.1, AC144838.3, RP11-548K12.13, TAS2R46, AC003006.7, HMGB3P23, AKR1C5P, ATP5MC1P3,
HM190170.1, FAM24A, AC004987.9, IVL, FOLR3, RPS12P27, PRR21, MTND4P22, CALHM3, ELOCP19, HMGN2P21, IGHVIII-13-1, RP11-814E24.3, USP9YP5, RAD21L1, WI2-2373I1.1, RP11-252P18.1, MTRNR2L9, AC007322.1, RP11-775J23.2, AC097721.1, RP11-572H4.1, CTNNBL1, ENSAP1, PRY2,
CH17-184J24.1, HSPE1P14, IHH, KRTAP10-5, RP11-1223D19.5, RP11-305A4.5, IGKV2OR2-7, IGKV2OR2-7D, RP11-242C24.3, IGKV2OR2-1, IGKV3OR22-2, ZNF114P1, RP11-163O19.10, AC068533.7, EFTUD2, CSNK1G2P1, GRAMD4P2, IGHV6-1, TMEM97P2, CTD-2503O16.3, KLHL10, RPL32P28, MAPKAPK5P1, PSMB5, RP11-38C17.1,
OR52H1, MEIS3P1, RCC2P6, MYL12BP2, NRBF2P5, ECEL1P2, PROX1, ALG1L13P, CRIPTOP7, KICS2, ILF2P2, PRMT5, WFDC5, TIGD2, ZNF410, RP11-1007J8.1, PSMC1P5, RP11-463C14.1, ENO1, RP11-115A14.1, USP9YP10, RP11-1081L13.3, RPIAP1, KANSL2, HACD3,
LIMA1, DUX4L29, UQCRHP4, TMEM50A, COPB1, ZBTB6, AC016292.3, RPL39P34, PHACTR2P1, AC009237.11, RP11-490P13.2, CLIC1, CD19, HEATR5A, HSPD1, LDHB, RP11-448N11.2, OR4F21, CCT3, EIF4A2P2, PRIM1, CYP24A1, PGAM1P9, CRISP1, APTX,
C9orf85, CFAP95, VTA1, RP13-444K19.1, OR52L1, MTCYBP32, EEF1A1P41, CALU, RP4-725G10.3, NCOR1P1, THRAP3, HSD3BP2, BZW1, SLC16A2, URB2, CES1P1, AC005300.5, UBA6, ACTR3BP5, KLF3P1, CTA-440B3.1, RP4-808O4.2, QARS, COPZ1, PPIAP28,
CAPZA2, RPL34P6, FABP7, OR1F12P, ATP8B4, OR4F3, SNRPEP5, CDC42, AQR, CPNE3, MEX3B, ACTR3, STON2, MESTP4, TXLNA, RP11-572P18.1, DHX40P1, COQ5, THOC5, INO80D, RP11-460N20.4, EIF3EP1, NUP43, ATP5F1B, BCS1L,
NME1-NME2, DUX4L16, SOWAHC, RP11-96C23.11, RP11-154D3.1, GTPBP4, FAM177A1P1, TUBA1A, HMGN4, AIMP2, CD207, TUBB, GTF2F2P2, ZNF286A, BUD13P1, TBP, RP11-651P23.4, FDFT1, PAICS, HAT1, RP11-472F14.4, H2BC20P, GAPDH, NEMP2, ROBO1,
LAPTM4A, PRMT5P1, RP4-630J13.1, RP11-488L18.4, CCNG1, TET2, PSORS1C2, PSMA2, MED20, SUCLA2, CALCP, RP11-421K23.1, KCNJ8, CEP20, GLG1, TASOR2, ZNF551, LDLR, NCOA4, DNMBP, TSPAN6, ZNF776, CTD-2165H16.3, XXBAC-B476C20.10, HIBCH,
NUP188, ABCE1, TBC1D26, RBPJ, BEND3P2, SET, NRP1, MSMO1, AGPS, GNAI3, EIF3I, RP4-730D4.1, SRP54, NUP85, CRK, GALR2, ISL1, GRPR, IDH1, DENND2B, RRM1, ADA2, VDAC1P1, CSNK1A1, USP22,
COMMD2, THOC2, UBAP2L, LSM12, TOPORS, OR5M3, PDCD10, TALDO1, CASP3, ELL2P3, PRSS16, BSX, DCAF13, DLD, RP11-529K1.3, SBNO1, ULK4P3, SDR42E1, OR2Y1, CHP1, ADAM9, FAM86GP, ELMOD2, BX842568.2, HSD3BP1,
MYL12B, DPRXP4, C1orf146, ADAMTS6, E2F4P1, EIF2S1, NONO, CH507-236L23.5, CTD-2213F21.1, ZMPSTE24, RP11-573M3.3, HPX, RP1-102E24.9, EEF1A1P38, CTD-2587H24.1, FHIP2A, OR7M1P, SEMA6D, RP11-483E23.4, TMT1B, ZNF473, EPHX3, RP11-359B20.1, PARP4P1, RPS3A
